Organism: Xenopus tropicalis
Source: Gene Ontology annotations
Aspect: molecular function
Evidence codes: IBA biological aspect of ancestor

Genes annotated directly: enables, IBA (26):
opn3, opnpl [provisonal], LOC100495677, tmtops, gpr52, rgr, opn6a, opn7a, tmtopn2, opn7b, opn8, tmtopnb, opn1lw, gpr21, gpr88, opnpp, opn1sw, rrh, opn1sw2, opn4, LOC100497987, opn5, LOC100489056, rho, opn4b,
opnpt

GO term: G protein-coupled photoreceptor activity
Combining with incidental electromagnetic radiation, particularly visible light, and transmitting the signal across the membrane by activating an associated G-protein; promotes the exchange of GDP for GTP on the alpha subunit of a heterotrimeric G-protein complex.
Identifier: GO:0008020
Synonyms: G protein coupled photoreceptor activity; G-protein coupled photoreceptor activity; photoreceptor activity, G-protein coupled
Parent terms: is a G protein-coupled receptor activity; is a photoreceptor activity
